GO term: iron-responsive element binding
Species: Xenopus tropicalis
Database: Gene Ontology annotations
Description: Binding to an iron-responsive element, a regulatory sequence found in the 5'- and 3'-untranslated regions of mRNAs encoding many iron-binding proteins.
Identifier: GO:0030350
Synonyms: IRE binding
Parent terms: is a mRNA binding
Aspect: molecular function
Evidence codes: IBA biological aspect of ancestor; IEA electronic annotation

Genes annotated directly (2):
- ireb2 (iron responsive element binding protein 2): enables, IEA; IBA
- aco1 (aconitase 1): enables, IEA; IBA
